InterPro Predicted Protein Domain Annotations
Organism: Homo sapiens
Source: Harmonizome
Protein domains predicted for gene products based on sequence similarity to known domain signatures

MAGEB5 (Melanoma-associated antigen B5)
CD36, SCARB1 (Adhesion molecule CD36)
SLC12A1 (Solute carrier family 12 member 1)
NCK1, NCK2 (Cytoplasmic protein NCK)
ZMYND19, ZRANB3 (HNH nuclease)
DLD (Dihydrolipoamide dehydrogenase)
NT5C3A, NT5C3B (Pyrimidine 5'-nucleotidase, eukaryotic)
RGP1 (Reduced growth phenotype protein 1)
NCK1 (Cytoplasmic protein NCK1)
HIBADH (3-hydroxyisobutyrate dehydrogenase)
BICD1, BICD2 (Bicaudal-D protein, microtubule-associated)
AGTRAP (Angiotensin II, type I receptor-associated)
DTYMK (Thymidylate kinase)
MARF1 (Limkain b1, conserved domain)
ETS1, ETS2 (Transforming protein C-ets)
RNASEH2A (Ribonuclease HII/HIII)
TPI1 (Triosephosphate isomerase, active site)
PMM1, PMM2 (HAD-superfamily hydrolase, subfamily IIB)
KCNA2 (Potassium channel, voltage dependent, Kv1.2)
ADRB3 (Beta 3 adrenoceptor)
TMEM138 (Transmembrane protein 138)
ARMC1, ATOX1, ATP7A, ATP7B, CCS (Heavy metal-associated domain, HMA)
HMOX1, HMOX2 (Haem oxygenase conserved site)
ENOSF1 (Mandelate racemase/muconate lactonizing enzyme, conserved site)
CP, F8 (Multicopper oxidase, type 1)
CIT (Citron Rho-interacting kinase)
WNT9A (Wnt-9a protein)
PAH (Phenylalanine-4-hydroxylase, tetrameric form)
NUP160, WDR90 (Nucleoporin Nup120/160)
COQ4 (Ubiquinone biosynthesis protein Coq4)
